Organism: Homo sapiens
Source: Probes & Drugs

Targets (7):
- PARP16 (poly(ADP-ribose) polymerase family member 16): biochemical pActivity 5.38
- KMT2A (lysine methyltransferase 2A): biochemical pActivity 4.75
- PARP14 (poly(ADP-ribose) polymerase family member 14): biochemical pActivity 4.64
- PARP11 (poly(ADP-ribose) polymerase family member 11): biochemical pActivity 5.68
- PARP4 (poly(ADP-ribose) polymerase family member 4): biochemical pActivity 4.64
- PARP15 (poly(ADP-ribose) polymerase family member 15): biochemical pActivity 5.38
- PARP10 (poly(ADP-ribose) polymerase family member 10): inhibitor; biochemical pActivity 6.48; cellular pActivity 6.18

Compound: OUL35
